FAM9C (Homo sapiens): relations recorded in curated interaction databases

FAM9C interacts with ABI2 (IntAct/BioGRID) [PMID 32296183]; AGGF1 (BioGRID) [PMID 33961781]; BANP (BioGRID) [PMID 33961781]; BLOC1S1 (BioGRID) [PMID 33961781]; BLOC1S4 (BioGRID) [PMID 33961781]; BORCS5 (BioGRID) [PMID 33961781]; BORCS6 (IntAct/BioGRID) [PMID 32296183]; CAPN2 (BioGRID) [PMID 33961781]; CCDC136 (BioGRID) [PMID 33961781]; CCNC (BioGRID) [PMID 33961781]; CDK5RAP2 (BioGRID) [PMID 33961781]; CEP170 (BioGRID) [PMID 33961781]; CEP44 (BioGRID) [PMID 33961781]; CFTR (IntAct) [PMID 35156780]; CST8 (BioGRID) [PMID 33961781]; EXOC1 (BioGRID) [PMID 33961781]; FYCO1 (BioGRID) [PMID 33961781]; GMNN (BioGRID) [PMID 33961781]; GOSR1 (BioGRID) [PMID 33961781]; HAUS1 (BioGRID) [PMID 33961781]; HOOK3 (BioGRID) [PMID 33961781]; HSBP1 (BioGRID) [PMID 33961781]; JMJD4 (BioGRID) [PMID 33961781]; KIF15 (BioGRID) [PMID 33961781]; KIF4A (BioGRID) [PMID 33961781].
FAM9C interacts with LAMB1 (BioGRID) [PMID 33961781]; LAMC1 (BioGRID) [PMID 33961781]; MAPK9 (BioGRID) [PMID 33961781]; MINDY3 (BioGRID) [PMID 33961781]; MIPOL1 (BioGRID) [PMID 33961781]; MORC3 (BioGRID) [PMID 33961781]; MYO18A (BioGRID) [PMID 33961781]; NDC80 (IntAct/BioGRID) [PMID 32296183, 33961781]; NID1 (BioGRID) [PMID 33961781]; NINL (BioGRID) [PMID 33961781]; PDE4DIP (BioGRID) [PMID 33961781]; PPP2R2D (BioGRID) [PMID 33961781]; PPP2R5E (BioGRID) [PMID 33961781]; RABEP1 (BioGRID) [PMID 33961781]; RASEF (BioGRID) [PMID 33961781]; RIOX2 (BioGRID) [PMID 33961781]; RUFY1 (BioGRID) [PMID 33961781]; SESTD1 (BioGRID) [PMID 33961781]; SETDB1 (BioGRID) [PMID 33961781]; SKA1 (IntAct/BioGRID) [PMID 32296183, 33961781]; SNAP29 (IntAct/BioGRID) [PMID 32296183, 33961781]; SNAP47 (BioGRID) [PMID 33961781]; SNAPC5 (IntAct/BioGRID) [PMID 32296183]; STX1A (BioGRID) [PMID 33961781]; STX5 (BioGRID) [PMID 33961781].
FAM9C interacts with STX6 (BioGRID) [PMID 33961781]; STX7 (BioGRID) [PMID 33961781]; STX8 (BioGRID) [PMID 33961781]; TEX12 (IntAct/BioGRID) [PMID 32296183]; TPM1 (IntAct/BioGRID) [PMID 32296183, 33961781]; TPM2 (BioGRID) [PMID 33961781]; TPM3 (IntAct/BioGRID) [PMID 25416956, 32296183]; TRIM11 (BioGRID) [PMID 33961781]; TRIM5 (BioGRID) [PMID 33961781]; TRIML2 (IntAct/BioGRID) [PMID 32296183]; VAMP3 (BioGRID) [PMID 33961781]; ZNG1C (BioGRID) [PMID 33961781].